Organism: Homo sapiens
Source: Alliance of Genome Resources disease annotations
Evidence codes: IAGP association of genotype and phenotype

Associated genes (1):
- RBMX (RNA binding motif protein X-linked): implicated, IAGP

Disease: syndromic X-linked intellectual disability Shashi type
A syndromic X-linked intellectual disability characterized by moderate intellectual deficit, obesity, macroorchidism and a characteristic facies that has material basis in mutation in the RBMX gene on chromosome Xq26.
Identifier: DOID:0060826
Synonyms: MRXS11; MRXSSH; orofaciodigital syndrome, Shashi type; Shashi type of X-linked syndromic intellectual developmental disorder; Shashi X-linked mental retardation syndrome; SMRXS
Parent terms: is a syndromic X-linked intellectual disability
